# regulation of protein kinase activity

Organism: Homo sapiens
Source: Gene Ontology annotations
Aspect: biological process
Evidence codes: IDA direct assay; IMP mutant phenotype; ISS sequence or structural similarity; TAS traceable author statement

Any process that modulates the frequency, rate or extent of protein kinase activity.

Genes annotated directly (8):
- CAMKK2 (calcium/calmodulin dependent protein kinase kinase 2): involved in, TAS PMID:11395482
- ECT2 (epithelial cell transforming 2): involved in, IDA PMID:15254234
- FGR (FGR proto-oncogene, Src family tyrosine kinase): involved in, ISS
- FIRRM (FIGNL1 interacting regulator of recombination and mitosis): involved in, IMP PMID:34260926
- NHERF1 (NHERF family PDZ scaffold protein 1): involved in, ISS
- SMG8 (SMG8 nonsense mediated mRNA decay factor): involved in, IMP PMID:19417104
- TMIGD1 (transmembrane and immunoglobulin domain containing 1): acts upstream of or within, IDA (has input MAPK14) PMID:33129760; IMP (has input MAPK14) PMID:33129760
- TSPYL2 (TSPY like 2): involved in, IDA PMID:11395479

Further genes annotated to more specific terms (214):
DYNAP, ADCY8, LTBR, IP6K2, RB1, ANGPT1, PYCARD, PAQR3, DUSP7, HMGA2, RAP2B, MT-RNR1, FGFR1, AKT1S1, PTK2B, RIPK1, DIRAS3, IRGM, TAOK3, TNFRSF1B, CIB1, BCCIP, CCNT1, ZFYVE28, JTB,
ELANE, CD300A, CARD10, ADIPOQ, HGS, CDKN1A, NPPA, MAP3K4, PRKAR2A, CCNY, TFAP4, TRAF2, PRKAR1A, SRCIN1, PPM1E, CCNT2, STRADB, FGF2, PPIA, PRKAR1B, IGF1, COPS8, ADARB1, SNX9, MYCNOS,
SFN, CEP85, FGF1, CDC37, CDK5R2, STK38, CDC6, SOCS4, S100A12, RTRAF, MAP2K3, CEACAM1, TENM1, PTPRC, CCNG1, PIK3R6, NEK10, RASSF2, DNAJA1, RASGRP1, RHOA, UNC119, CDC25C, RAP1A, DOK7,
ETAA1, AGT, CHRNA7, MMD, ADCYAP1, TLR6, TLR3, CDK5RAP3, TRIB3, AIDA, DIPK2A, PDCD4, CACUL1, PILRB, CDK12, FGF18, PIK3R5, PDCD10, PTK6, FLT3, PDGFB, MRNIP, CSF1R, HIPK3, ZGPAT,
TPD52L1, TSG101, HERC5, FLT1, TAF7, PTPN1, TPX2, IRAK2, LTB, DEFB114, LTA, LATS1, DBNDD2, RAPGEF2, CDKN3, MT3, MMD2, MTOR, SIRT1, NOLC1, PRKAR2B, JAK2, RAP2C, ZFP91, ERRFI1,
MAP2K1, TRAF4, LAT, GAS6, EREG, SNX6, WNT5A, CDK5RAP1, PDGFRB, GSKIP, LILRA5, NEDD9, KSR1, RIPK3, TARBP2, CRIPTO, STRADA, GPRC5A, CDK5R1, ALS2, TAB2, ACP4, PKMYT1, INCA1, MAP3K7,
TOM1L1, PIK3CA, UVRAG, CCNK, CCNE2, BLM, CARD14, THY1, EZH2, CDC25A, LEP, DEPTOR, ERBB2, IRAK4, SERTAD1, ABI1, MYD88, TRIB2, GADD45A, YWHAG, STOX1, SOCS5, MST1R, SASH1, ITGB1BP1,
PTPRJ, APC, PTPN22, TNFSF15, PIBF1, KIF14, CHMP6, NRG1, CHP1, PSMD10, STK11, AGAP2, GTF2H1, CCDC88A, PKIA, SYAP1, TRIB1, VPS25, SESN2, TNFRSF10A, MAP2K2, CEP43, MST1, LATS2, TNFRSF10B,
CDKN2A, PRLR, RGS14, LYN, PIK3CG, CDKN1B, TNFRSF1A, DDR2, LCP2, CALCA, CORO1C, IRAK1, CASS4, MAPK8IP1

Identifier: GO:0045859
Parent terms: is a regulation of protein phosphorylation; is a regulation of kinase activity
Child terms with annotated genes: negative regulation of protein kinase activity (65); positive regulation of protein kinase activity (120); regulation of protein tyrosine kinase activity (21); regulation of protein serine/threonine kinase activity (107)
